Organism: Xenopus laevis
Source: Alliance of Genome Resources disease annotations
Evidence codes: IEA electronic annotation

Associated genes (2):
- rfx7.S (regulatory factor X7 S homeolog): implicated via orthology, IEA based on RFX7 (Hsa)
- rfx7.L (regulatory factor X7 L homeolog): implicated via orthology, IEA based on RFX7 (Hsa)

Disease: autosomal dominant intellectual developmental disorder 71 with behavioral abnormalities
An autosomal dominant intellectual developmental disorder characterized by global developmental delay with hypotonia, speech delay, and variably impaired cognitive development that has material basis in heterozygous mutation in the RFX7 gene on chromosome 15q21.
Identifier: DOID:0061044
Synonyms: autosomal dominant intellectual developmental disorder 71; MRD71
Parent terms: is a autosomal dominant intellectual developmental disorder
